Disease: proximal symphalangism 2
Species: Homo sapiens
Database: Alliance of Genome Resources disease annotations
Description: A proximal symphalangism that is characterized by absence of the cuboid bone and lack of shortness of the first and fifth metacarpal bones, and the presence of distal interphalangeal joint fusions and flat feet and that has material basis in heterozygous mutation in the GDF5 gene on chromosome 20q11.
Identifier: DOID:0080788
Synonyms: proximal symphalangism, 1B; SYM1B
Parent terms: is a proximal symphalangism
Evidence codes: IAGP association of genotype and phenotype

Associated genes (1):
- GDF5 (growth differentiation factor 5): implicated, IAGP
